negative regulation of JNK cascade
Macaca mulatta, Gene Ontology annotations

Any process that stops, prevents, or reduces the frequency, rate or extent of signal transduction mediated by the JNK cascade.

Identifier: GO:0046329
Synonyms: down regulation of JNK cascade; down-regulation of JNK cascade; downregulation of JNK cascade
Parent terms: is a negative regulation of MAPK cascade; is a regulation of JNK cascade
Regulates: negatively regulates JNK cascade
Child terms with annotated genes: negative regulation of JUN kinase activity (1)
Aspect: biological process
Evidence codes: IBA biological aspect of ancestor; IEA electronic annotation

Genes annotated directly (4):
- A0A5F8AGB5: involved in, IBA
- DACT1 (dishevelled binding antagonist of beta catenin 1): involved in, IBA; IEA
- DUSP10 (dual specificity phosphatase 10): involved in, IBA; IEA
- KLHL31 (kelch like family member 31): involved in, IEA; IBA

Genes annotated directly: involved in, IEA (16):
AIDA CYLD F2RL1 FKTN GPS2 GSTP1 HDAC3 ITCH MECOM MEN1 NCOR1 PRMT1 RGS2 TAOK3 TRIB1 ZMYND11
